GO term: chromatin remodeling
Species: Sus scrofa
Database: Gene Ontology annotations
Description: A dynamic process of chromatin reorganization resulting in changes to chromatin structure. These changes allow DNA metabolic processes such as transcriptional regulation, DNA recombination, DNA repair, and DNA replication.
Identifier: GO:0006338
Synonyms: chromatin modeling; chromatin modelling; chromatin remodelling
Parent terms: is a chromatin organization
Child terms with annotated genes: nucleosome organization (55); epigenetic regulation of gene expression (183); R-loop processing (6); transcription elongation-coupled chromatin remodeling (12); DNA repair-dependent chromatin remodeling (19)
Aspect: biological process
Evidence codes: IBA biological aspect of ancestor; IEA electronic annotation; ISS sequence or structural similarity

Genes annotated directly (3):
- TNP1 (transition protein 1): involved in, ISS; IBA; IEA
- SOX9 (SRY-box transcription factor 9): involved in, IEA; ISS
- MYC (MYC proto-oncogene, bHLH transcription factor): involved in, IEA; ISS

Genes annotated directly: involved in, IEA (159):
CHEK1, NFRKB, RIOX1, SETDB2, MBD2, POLE3, INO80D, PRKCA, SIRT6, COPRS, A0A8D1A1R6, USP22, NTMT1, EZH2, HDAC2, KMT2C, MTA1, TGM2, PCGF6, PCGF2, RAD23A, GTF3C4, KDM2A, TFPT, NSD3,
ACRBP, HLTF, SMYD2, TBR1, SMARCC1, SETD5, KMT2B, SETD3, NCOA3, SMARCD2, KDM3B, USP36, KDM3A, DMAP1, SMARCA5, SMYD3, ASH1L, RAD23B, HIPK4, INO80B, PRDM2, TAF9, MORC2, PRDM6, SUV39H2,
SMARCD1, RSBN1, FBLL1, ZNF274, MBD3, ZNHIT1, MTA3, NIPBL, EYA1, FBL, EYA2, SIRT4, SETD1A, SIRT3, SIRT5, SMARCE1, KMT5B, ARID1A, PRMT5, EP300, NFKBIZ, A0A8W4FHE4, RING1, PRKDC, CLOCK,
SKP1, SETD1B, JAK2, MINDY1, RPS6KA5, JMJD1C, NAA40, DCAF1, FOXA1, ATM, UCHL5, MYD88, I3L6E6, PIH1D1, CHTOP, ATR, SMARCA1, ZNF605, PRKAA2, USP16, PRDM8, NSD1, PRDM16, WAC, CHD8,
FAM170A, PWWP2B, MIER2, BPTF, NAA50, UBE2A, KDM6A, BUB1, ARID1B, HASPIN, SFPQ, NR5A2, PRKAA1, ZBTB7A, SMARCA4, ZBTB1, PRDM7, KMT5C, TAF10, CHD4, A0A287BPL9, PAXIP1, ING3, KAT14, NSD2,
MIER1, EYA3, RPS6KA4, TET1, HDAC8, PHF7, RNF20, HDAC5, LOC100514009, HR, SMYD1, MEAF6, MTA2, SETBP1, SMARCAD1, HDAC7, PRKACA, HDAC10, JMJD6, BAZ1A, KDM6B, EZH1, RSF1, PER1, MINDY2,
CDK1, SIRT1, CDK2, CREBBP, CECR2, SMARCD3, SETD7, TP53BP1, GATAD1

Genes annotated directly: involved in, IBA (60):
A0A287A468 A0A287AC28 A0A8W4FPJ7 ACTR6 BRD1 BRD2 BRD3 BRD4 BRDT BRPF1 BRPF3 CARM1 CFDP1 CHD6 CHD7 DEK GATAD2B HCFC1 HCFC2 HDGFL2 HMGB1 HMGB2 HMGB4 I3LDQ8 JADE1
JADE2 JADE3 JARID2 KAT2A KDM4A KDM4B KDM4C KDM5A KDM5B KDM5C KDM5D KDM7A LOC106509183 MLLT10 MLLT6 NPM1 NPM2 NPM3 PHF14 PHF2 PHF8 PRMT1 PRMT2 PRMT3 PRMT7
PRMT8 PSIP1 RBBP4 RUVBL1 RUVBL2 SRCAP TADA2A TADA2B VPS72 YEATS2

Genes annotated directly: involved in, IBA; IEA (12):
- CHRAC1 (chromatin accessibility complex subunit 1)
- ACTL6A (actin like 6A)
- MYSM1 (Myb like, SWIRM and MPN domains 1)
- ACTR5 (actin related protein 5)
- GATAD2A (GATA zinc finger domain containing 2A)
- ATRX (ATRX chromatin remodeler)
- SETD4 (SET domain containing 4)
- RBBP7 (RB binding protein 7, chromatin remodeling factor)
- KAT2B (lysine acetyltransferase 2B)
- PADI4 (peptidyl arginine deiminase 4)
- PRMT6 (protein arginine methyltransferase 6)
- ARID2 (AT-rich interaction domain 2)

Genes annotated directly: involved in, IEA; IBA (12):
PBRM1, INO80C, SATB2, SATB1, INO80, BAZ1B, SMARCB1, CHD1L, HIRA, CHD5, INO80E, CHD3

Complexes and other annotated entities (6):
- lncRNA (ENSSSCG00070012566.1): involved in, IEA
- lncRNA (ENSSSCG00005033039.1): involved in, IEA
- lncRNA (ENSSSCG00015032213.1): involved in, IEA
- sRNA (ENSSSCG00070004019.1, ENSSSCG00070009948.1, ENSSSCG00070012571.1): involved in, IEA
- lncRNA (ENSSSCG00070004016.1): involved in, IEA
- sRNA (ENSSSCG00070022910.1): involved in, IEA

Further genes annotated to more specific terms (213):
A0A286ZL75, A0A287A1S9, A0A287A7T3, A0A287B214, A0A287BC38, A0A5G2QK72, A0A5G2QN49, A0A8W4F948, A0A8W4FCQ5, A0A8W4FG93, A0A8W4FQI9, AICDA, ALKBH1, ALKBH4, APEX1, APLF, APOBEC1, APOBEC2, ARB2A, ARID5B, ASF1A, ASH2L, ATAD2, ATAD2B, ATF2,
ATF7IP, BABAM1, BAHD1, BEND3, BRCC3, BRD7, C6H19orf84, CBX1, CDYL, CENPV, CGGBP1, CHAF1A, CHAF1B, CHD2, CREBZF, CTCFL, CTPS1, DAXX, DCAF13, DDX21, DDX23, DDX4, DNMT1, DNMT3A, DNMT3L,
DOT1L, DPY30, DTX3L, EGR1, EHMT1, EHMT2, EPOP, FAM47E, FKBP6, G2E3, GABRB3, GLMN, GLYR1, GRWD1, H1-0, H1-10, H1-3, H1-6, H1-8, H2AB2, H2AC1, H2AC12, H2AC14, H2AC18, H2AC20,
H2AC21, H2AC25, H2AC4, H2AC6, H2AC7, H2AJ, H2AL1Q, H2AX, H2AZ1, H2AZ2, H3C14, HAT1, HDAC1, HDAC11, HDAC3, HDAC4, HDAC6, HDAC9, HELLS, HEMK2, HMGA2, HP1BP3, HPF1, KAT5, KAT6A,
KAT6B, KAT7, KAT8, KDM1A, KDM1B, KMT2A, KMT2E, KMT5A, LMNA, LMNB1, LOC100522163, LOC100624295, LOC100624836, LOC102165761, LOC106506652, LRIF1, MACROH2A1, MACROH2A2, MBD1, MCM3AP, MECP2, MEN1, METTL23, METTL3, MPHOSPH8,
MPO, MRE11, MSL2, MTF2, MYOCD, NAA60, NAP1L1, NAP1L2, NAP1L3, NAP1L4, NEFH, NFAT5, NRDE2, P62802, PADI2, PARP2, PCID2, PHB1, PHF1, PHF19, PIWIL1, PIWIL2, PPHLN1, PPM1D, RAD50,
RAD54L2, RB1, RBBP5, RBM14, RBM15B, RIF1, RLIM, RNF8, RRP8, SAMD7, SART3, SET, SETD2, SETDB1, SHPRH, SIN3A, SIRT2, SIRT7, SMCHD1, SMYD5, SPHK2, SPI1, SPOCD1, SPTY2D1, SSRP1,
STBD1, STPG4, SUPT16H, SUPT4H1, SUPT6H, SUV39H1, SUZ12, TASOR, TASOR2, TDG, TDRD1, TDRD3, TDRD5, TDRD9, TET3, TFAP2C, TNRC18, TRIM28, TRIM37, TRMT112, TSPYL1, TSPYL2, TSPYL4, TSPYL5, UBR2,
UBR5, UHRF1, UHRF2, UIMC1, USP15, USP51, USP7, YTHDC1, ZDBF2, ZNF304, ZNF445, ZNF512, ZNFX1
